Organism: Homo sapiens
Source: miRecords validated targets

Validated targets (1):
- CD44 (CD44 molecule (IN blood group)): PMID 19158933

microRNA: hsa-mir-520c
